Transcription factor: ZBTB38 (zinc finger and BTB domain containing 38)
Species: Homo sapiens
Database: ChEA3 tissue library, lung
Content: genes co-expressed with the factor in samples of this tissue

Co-expressed genes (300):
TRPM7, BIRC6, SETX, CHD9, PLD1, USP9X, DMXL1, USP34, PIKFYVE, ANKRD26, VPS13C, ZNF460, VPS13A, DST, ZBED6, ZNF644, XRN1, FHIP2A, GOLGB1, WDR11, MED13, RIF1, ELK4, ERCC6L2, PLA2R1,
VCPIP1, DPP8, IDE, MTR, CEP350, GSTA9P, ARHGAP26, NCOA3, ARFGEF2, PSMD10P1, ATM, PCNX1, SMG1, ATG2B, TASOR2, LNPEP, BTAF1, APC, NBEAL1, MAPK6P3, ATAD2B, ICE2, MON2, CYP24A1, FNIP1,
GOLGA4, ARHGAP12, CPLANE1, THSD4, PHC3, PANK3, SCAF11, SPG11, ZNF292, ANKRD36, PDE4D, ERBIN, KDM5A, ASCC3, FETUB, TAS2R18P, ZFX, NF1, NSD1, TMTC3, SLF2, YTHDC2, PLCG2, MTMR9, CEP290,
LTN1, ATRX, PHF3, DENND4C, SLCO1B3, RAB3GAP2, RNF213, SMAD2, SLK, TRIP11, SNTB2, HERC1, ZFYVE16, LRRC37A4P, PCM1, MGA, POF1B, WASHC4, AP000769.1, RANBP2, UBR1, CHIC1, PDZD8, DNAJC13, AFF4,
ETNK1, HHIPL2, CA12, NFAT5, SKIC3, PDE3A, CLDN20, TASOR, CRYBG3, MTUS1, ARHGEF28, NIN, ZBTB41, GCC2, ZNF587B, WAPL, ARHGAP21, RAB11FIP2, WDR7, NTS, FOCAD, SETD2, AC018463.4, DOCK1, UGT1A7,
MYCBP2, KANSL1, TAS2R30, ROCK2, ZDBF2, VMA21, RLIM, ATR, MYO1E, SNRPGP4, TBX18, TAS2R3, SYNE2, TYRO3P, PAPPA, BLTP1, B4GALT4, SMG1P5, RAPGEF6, FEM1B, MSH3, UBR3, CTC-250P20.1, AKAP11, H1-4,
ALMS1, MTRNR2L1, TRIP12, TAS2R19, ATL3, RPL3P6, RP11-274J7.3, MKLN1, RP11-575G13.2, GPR22, PIK3C2A, RBM12, ZNF507, CEP97, RNF169, RFX7, BRWD1, SLC23A2, RB1CC1, TNKS, PURA, MTRNR2L12, JMJD1C, EEA1, DMXL2,
SACK1A, VPS54, SMG1P1, AP4E1, ACAP2, RP11-160A9.3, ARFGEF1, EXOC8, CLASP2, ASH1L, CAST, RIC1, MED13L, GPR52, TNKS2, ZNF236, RP11-767L7.2, AC092881.1, ECPAS, RP5-1049G16.4, LPP, TNRC6A, PTPRM, ANKIB1, RIMKLB,
TAS2R50, EGLN3P1, CEP120, UHMK1, DNAJB14, TRAPPC8, RP11-1264N5.1, ARPP19, AKR1C1, AHNAK2, KRIT1, TRAPPC11, RALGAPB, RALGAPA1P1, WDR72, RAB11FIP1P1, PRR14L, INVS, LCOR, ZNF518A, ZNF75BP, DICER1, BDP1, RP11-631M21.7, KDM4C,
FGD6, RNF217, RNF19A, RPL12P20, ZNF770, NRSN1, ACBD5, H1-2, H1-3, NUFIP2, CLOCK, BPTF, RP11-568G11.4, SMOC1, RC3H1, ETAA1, ATE1, PLLP, TAS2R46, TAOK1, TAS2R63P, CTD-2566J3.2, NCOA2, SPAST, FAN1,
ZNF407, PDLIM5, TAS2R20, TUT7, SMAD5, GABRE, PTBP3, STAG1, GPATCH2L, KIF5B, MTRNR2L8, POLK, ANGEL2, KLHL9, FNDC3B, DDX18P5, NPIPB9, ATP2B1, OSBPL8, RP5-1042K10.12, ZNF782, SMC6, AKR1C2, PARD3, MPDZ,
UBR2, UPK1B, TRPC1, MIA3, CACUL1, EHBP1, UGT1A2P, DIP2B, SEC23IP, PRDX3P4, ABCC2, NANOGP5, PHLDB2, KIF21A, IBTK, CTD-2146O16.1, RP11-75A9.3, POLR2M, HAVCR1, LIG3, VMP1, SMG1P3, RP11-357E16.1, PPP1R12A, ZNF609
